GO term: positive regulation of long-chain fatty acid import across plasma membrane
Species: Rattus norvegicus
Database: Gene Ontology annotations
Description: Any process that increases the rate, frequency or extent of plasma membrane long-chain fatty acid transport. Plasma membrane long-chain fatty acid transport is the directed movement of long-chain fatty acids across the plasma membrane. A long-chain fatty acid has an aliphatic tail containing 13 to 22 carbons.
Identifier: GO:0010747
Synonyms: positive regulation of plasma membrane long-chain fatty acid transport
Parent terms: is a regulation of long-chain fatty acid import across plasma membrane; is a positive regulation of transmembrane transport; is a positive regulation of long-chain fatty acid import into cell
Regulates: positively regulates long-chain fatty acid import across plasma membrane
Aspect: biological process
Evidence codes: IBA biological aspect of ancestor; IDA direct assay; IEA electronic annotation; IMP mutant phenotype

Genes annotated directly (3):
- Acsl6 (acyl-CoA synthetase long-chain family member 6): involved in, IMP PMID:15655248; IEA
- Acsl5 (acyl-CoA synthetase long-chain family member 5): involved in, IDA PMID:16263710; IBA; IEA
- Acsl1 (acyl-CoA synthetase long-chain family member 1): involved in, IDA (has input oleate) PMID:24503477
